Disease: myopathy, lactic acidosis, and sideroblastic anemia 2
Species: Homo sapiens
Database: Rat Genome Database disease ontology annotations
Description: A myopathy, lactic acidosis, and sideroblastic anemia characterized by marked phenotypic variablity in time of onset and severity of symptoms that has material basis in homozyous or compound heterozygous mutation in YARS2 on 12p11.21.
Identifier: DOID:0111186
Synonyms: MLASA2; YARS2-RELATED CONDITION; YARS2-RELATED DISORDERS
Parent terms: is a myopathy, lactic acidosis, and sideroblastic anemia
Evidence codes: IAGP association of genotype and phenotype

Genes annotated directly (1):
- YARS2 (tyrosyl-tRNA synthetase 2): IAGP from ClinVar; IAGP from OMIM; IAGP from ClinVar PMID:20598274; 4 more
